OB FRMD7 GABA, allen brain
Homo sapiens, Human Reference Atlas ASCT+B tables

Located in: olfactory bulb
Organ: allen brain
References: https://doi.org/10.64898/2025.12.15.694511

Gene markers (2):
AC087564.1, FRMD7
